Organism: Homo sapiens
Source: GenCC gene-disease validity submissions

Genes (1):
- PIKFYVE (phosphoinositide kinase, FYVE-type zinc finger containing): strong (autosomal dominant, Labcorp Genetics (formerly Invitae)) PMID:15902656 PMID:23288988; supportive (autosomal dominant, Orphanet) PMID:22065932 PMID:26396486; definitive (autosomal dominant, G2P) PMID:12607114 PMID:15902656; strong (autosomal dominant, PanelApp Australia) PMID:15902656 PMID:23288988

Disease: fleck corneal dystrophy
Identifier: MONDO:0007376
